# KU1919_URINARY_TRACT

Organism: Homo sapiens
Source: Harmonizome dataset CCLE Cell Line Proteomics
Set type: cell line
Association: gene-cell line associations by differential expression of genes across cell lines
Measurement: protein expression by mass spectrometry

Bladder Urothelial Carcinoma cell line (Cancer Cell Line Encyclopedia)

Genes (334):
AP1S1, C11orf68, RRM2, EPN3, TAB2, CYP4F11, IFI35, SULT2B1, MEX3C, PSME2, QPRT, TPM1, FASTKD1, PLCB2, APOBR, KIFAP3, AVL9, AKT3, PJA2, CRIPT, MAD2L1, ARPC1B, MED11, TEPSIN, SLC25A11,
ATXN10, MSLN, RCAN1, RAB34, ZNG1A, LTO1, TRIM38, VMA21, APOBEC3D, PRKCA, RANBP1, USF2, OPA3, EFCAB7, PSMD13, CTSS, TUBGCP6, C1orf35, DOCK2, GORASP2, EXPH5, PREPL, SLC1A4, ASCC2, AHSG,
FAM117A, SKA3, CPNE3, SCEL, GPD1L, SHMT1, RAB28, SMOC1, BHLHE40, SLC19A1, UVSSA, RGP1, RCCD1, TMEM94, CSTF3, ME3, HK1, CUTA, EHD2, CAVIN2, SYTL5, S100A13, DBN1, HEATR5B, COG4,
HSPA8, MAPK1, TONSL, ENSA, ARHGAP17, LAMA5, LYPLA1, TRIM65, AGO3, RO60, APOD, SERPINF1, CCDC59, FHIP2A, ANPEP, EPHX1, RXRB, MAP2K3, ASNS, HNRNPAB, GALK2, ALDH3A2, ARL2, GMPPB, FAT1,
MMUT, PMVK, AFG3L2, LIPT2, SIDT2, PASK, F2, PNKD, ACAT2, PPP2R5E, NAAA, MVB12B, ACTBL2, PGD, NDEL1, RAB24, XYLT2, MARCHF5, ANO10, PRDX4, SYS1, EDEM1, RNF126, MPST, THEM6,
HGD, CYB5R2, RAC1, ANP32B, DPYSL2, YDJC, ATP12A, INTS4, KANK1, PTER, HMGXB4, NCAPH2, CENPN, BACH2, YKT6, TMEM185B, BCAS3, FUBP1, PLD3, LRATD2, ZNF444, TRIP4, PIP4K2B, NADSYN1, ALKBH1,
FBXO21, SEC63, NCOA5, TUBG2, NCK1, FKBP5, NUCLEOLIN, RALGAPB, CDV3, AP1G1, CTNNB1, CD36, RAPGEF6, ARHGAP35, NCKAP1L, CBR1, NUP205, PIN1, RLIG1, GNG12, CD46, SCFD2, VGLL4, TPD52, PPP6R1,
KLHL11, MAT1A, LIG1, ZNRF2, WIPI1, AP2M1, CNTNAP1, ACP1, LACTB, EIF1AD, RAP1B, CBX2, TUBGCP5, IL27RA, HLCS, RENBP, LRRC1, PGM1, BCL7A, UBE2L3, MYO1C, TSPO, NDUFB10, FAHD2A, COPZ1,
PRPSAP2, UBE2K, CD74, ADSL, EIF2AK4, ACAD11, GSTCD, ERICH5, PCDH7, ZNF207, INTS14, AFG1L, CRABP1, FN3KRP, ACVR1, RBM47, VIL1, PBK, ADAMTSL4, MRPS31, DNAJC2, CCT6A, TUBB6, GCLM, POLB,
SYPL1, ADRM1, TIMM10, MAP3K7, CT45A1, DIS3L2, TPP2, CDK11A, POF1B, API5, DAP, XPO6, FGFR1, CCDC6, FLII, RPL5, UBE2I, MFAP1, LAS1L, IRF2BPL, DDX11, COX6C, NUDT15, BRD2, NAA10,
SELENOM, CRK, TACC2, NIPBL, FABP5, EIF3D, ADCY3, TMA16, TRIM44, WDR43, PLXNB1, MEAK7, HERC5, MSTO1, SKIC8, TTC7B, AGO1, WIZ, NAA25, RMDN3, CYP4F12, RASSF2, COXFA4L3, PSMC6, EFEMP1,
TAF3, MACROH2A2, ZCCHC24, HAUS1, CEP120, CTR9, AFDN, HLA-C, ERGIC2, NAP1L4, PALM2AKAP2, A1CF, DDAH1, RBM26, RALGPS2, TIPIN, LTB4R2, GALNT5, POLD1, EPB41L1, ANKRD27, MXRA7, PRKAG2, CDC25B, TNS1,
PRPS2, NUP160, USP14, LANCL2, EGLN1, TMEM164, MSMO1, TSPAN3, GBP3, DYNC2I2, TERF2IP, NIF3L1, PGM3, JTB, ZNF777, GTF2H1, ZC3HAV1, SFR1, PTPRM, CDC7, SAR1B, MGAT5, PDCD11, UBA5, SMPD2,
AFTPH, PGAP6, AP5Z1, INPP1, BTF3L4, C2orf76, RBCK1, OTUD3, KLHL12

Link: https://depmap.org/portal/cell_line/KU1919_URINARY_TRACT
